Organism: Homo sapiens
Source: Alliance of Genome Resources disease annotations
Evidence codes: IAGP association of genotype and phenotype

Associated genes (1):
- INF2 (inverted formin 2): implicated, IAGP

Disease: focal segmental glomerulosclerosis 5
A focal segmental glomerulosclerosis that has material basis in an autosomal dominant mutation of the INF2 gene on chromosome 14q32.33.
Identifier: DOID:0111130
Synonyms: FSGS5
Parent terms: is a autosomal dominant disease; is a focal segmental glomerulosclerosis
